Organism: Homo sapiens
Source: Harmonizome dataset MiRTarBase microRNA Targets
Set type: microRNA
Association: target gene-microRNA associations from low-throughput or high-throughput microRNA targeting studies
Measurement: association by data aggregation

Genes (70):
ACVR1C, ALMS1, ARID5B, ARPC5, BDNF, BMP7, BTF3, BUB1B, C5orf24, CCNT2, CDK6, CLPTM1L, CSNK2A1, DNHD1, E2F2, EDC3, ELP5, ERBB3, ESR1, FKBP5, FOXP1, FRAT2, FUBP1, GLIS2, H3-3B,
HDAC4, HMGB1, HSPA1B, HTR2C, IRF5, KCTD12, LBP, LEMD3, LIN7C, LRRC1, MAOA, MIS18BP1, MTCL2, MYCBP, MYO6, NR3C1, NUP214, PDHA1, PEX5, PIK3C2A, PPARA, PRKACA, PTMS, RAB5B, RBM39,
RBSN, RCOR1, RGS2, RPL24, RPL35A, RPS2, RPS4X, RPSA, SFXN1, SP1, SPG11, SRSF7, STX4, TBC1D12, TBX3, TCEAL1, TFRC, TSC22D4, VAPB, ZNF217

Gene list: hsa-miR-22-3p
Link: http://mirtarbase.mbc.nctu.edu.tw/php/detail.php?mirtid=MIRT006467
